Phenotype: chromosome/plasmid maintenance: abnormal (methoxsalen)
Species: Saccharomyces cerevisiae S288C
Database: Saccharomyces Genome Database phenotype annotations
Parent terms: is a chromosome/plasmid maintenance: abnormal

Genes whose perturbation gives this phenotype (1):
- RNR4 (ribonucleotide-diphosphate reductase subunit RNR4): unspecified, homozygous diploid, UV irradiation (365 nm) PMID:2693950
